THAP3 (THAP domain containing 3)
Homo sapiens, ChEA3 tissue library, osteoblast

Content: genes co-expressed with the factor in samples of this tissue

Co-expressed genes (300):
RPL18A, RPLP2, RPL8, AIP, NUBP2, ZNF511, EXOSC5, GPANK1, TRMT112, GFER, ECSIT, ZNF581, GPATCH3, GSTP1, POLR2J4, TSSC4, RPL36, RPL19, EEF1D, RPL13A, RPS5, UBALD2, RPL18, MRPL43, ZNF576,
RPLP1, RPS11, RPS16, ELP6, BABAM1, SSNA1, MRPS34, CUEDC2, FAU, EIF3G, RPS15, PIN1, TARBP2, UBA52, ATP5MC2, RPL13, UBXN1, RPUSD3, FDXR, GEMIN7, MOB2, MRPL2, PSMD4, NABP2, COPE,
UCK1, PRDX2, GET3, ARL2, C19orf48P, BAG1, MRPS12, POLR2F, RPL12, RPL35, COX4I1, USE1, RPL15, C19orf25, RPL27, THAP7, NHP2, ELP5, LTAP1, UBTD1, NME2, PSMB6, LYRM4, MVB12A, AURKAIP1,
PDRG1, MLST8, MRPS11, SLC68A1, SLC50A1, PSMB3, RPL29, PIH1D1, GAMT, MRPS24, MRPL21, SNU13, STOML2, XTBD1, EMC4, FBL, PQBP1, RPL28, RPP25L, MRPL12, JAGN1, RRAD, ISG15, NAXE, RPS3,
AP2S1, NOL12, MRPS26, CYC1, RPS10, RPS21, NDUFS7, MTG1, NME6, RPL10A, RPL35A, PRELID1, NDUFS8, RND2, RPSA, FAAP24, BRMS1, ELOF1, RPS28, SNRPD2, CHCHD2, PHPT1, RPS9, PSMC5, TIMM13,
RPL13P12, SPRYD4, RPL14, RPL27A, NDUFAF3, PSMB4, RPS8, AC010970.2, ZNF205, RPS29, ECE2, NSUN5, SLC25A11, MRPL45, RPS6, CUTA, PHB1, GRHPR, RNF5, STK16, COMMD5, NOSIP, MTFP1, FLAD1, TUSC2,
PPIE, EMC3, RPL24, LAMTOR1, HIGD2A, NOP53, PSMA6, GPS2, TMEM101, ATP6V0B, COMMD4, RNF25, MACROD1, RPS13, SUPT4H1, SHARPIN, PSMA7, TRUB2, OTUB1, PSMB7, MRPL41, PARK7, DTYMK, MRPL28, WDR83OS,
COQ5, GALK1, UFD1, TIMM50, ISG20, RGS14, NME1, RBM38, APOC1, MTUS2, UBE2S, PHF5A, MPST, IRF3, DOHH, NTMT1, CDKN2A, MZT2B, NAA10, DCTPP1, ATP5MC1, ATP5F1D, LLGL2, OASL, SCLY,
TSFM, GPX1, MIF, CIB2, SAC3D1, COX8A, NAT14, COX5A, PAFAH1B3, TMEM18, REXO4, ARL6IP4, SF3B5, LSM4, NDRG2, POLR1D, KHDC1, TRAPPC5, PHB2, BDH1, DGCR6L, ZNF768, MRPS7, MRPS15, POLR2H,
MRPL14, PHF19, RPL7A, ZMAT5, STARD10, IFI27, NTHL1, CARD19, TRAPPC2L, CCNB1IP1, CD320, ARRB2, NDUFA13, APRT, NDUFB11, NDUFB9, SDHAF4, NUDC, PSMB5, IMP3, BOD1, MRPS5, H1-0, DMAC2, RPS7,
NFKBIL1, SNRPB, PLAAT4, CISD3, SWSAP1, ITPA, DRAXIN, RPS6KB2, C19orf53, MRPL46, ECHS1, MYL6B, ISY1, TMEM53, UQCC3, RPUSD4, MRPL48, BID, NDUFA11, SCNM1, MRPL38, ERH, IDH3B, LIN37, OAZ1,
SHF, CIAO2B, ORC6, MRPS18B, GRAP2, RINL, ETFB, MRPL52, PSMC3, BAD, TECR, RPS20, ATP5MG, POLR2I, EMC9, RPS14, MRPS18A, CLTA, TMEM106C, RPL23AP42, PDLIM4, TMEM14C, WDR83, RGS10, ASRGL1
